Organism: Caenorhabditis elegans
Source: WormEnrichr library Coexpression Predicted GO Molecular Function 2018
Set type: genes predicted for the term from their co-expression with genes already linked to it

Genes (59):
alg-2, ani-1, asd-1, cam-1, cbp-1, cdc-25.2, cdl-1, cec-4, ced-9, chd-3, cht-1, cya-1, cyb-1, cyk-4, div-1, dsh-2, epg-6, ergo-1, ham-3, hda-1, hlh-2, htz-1, icp-1, inx-3, jmjd-2,
let-418, let-526, lex-1, lin-53, mbk-2, mcm-10, mep-1, mes-4, mys-2, nono-1, nrde-3, par-2, pbrm-1, pcn-1, phf-10, pig-1, prp-8, ric-8, sam-10, set-16, sftb-1, snrp-200, src-1, swan-1, swsn-2.2,
T07F8.4, tba-1, tbb-1, tlk-1, unc-71, wdr-5.1, wnk-1, zen-4, ztf-11

Gene list: RNA polymerase II activating transcription factor binding (GO:0001102)
